UTP15 (Homo sapiens): relations recorded in curated interaction databases

UTP15 interacts with ANAPC10 (BioGRID) [PMID 26344197]; ANLN (BioGRID) [PMID 31586073]; ATM (IntAct/BioGRID) [PMID 26496610]; B2M (IntAct) [PMID 28169297]; BIRC3 (BioGRID) [PMID 30948266]; BRIX1 (BioGRID) [PMID 22939629]; C1D (IntAct/BioGRID) [PMID 28514442, 33961781]; CDH23 (BioGRID) [PMID 33961781]; CDH5 (IntAct/BioGRID) [PMID 28514442]; CHCHD1 (BioGRID) [PMID 32877691]; CHMP4B (BioGRID) [PMID 31586073]; CIT (BioGRID) [PMID 31586073]; CSGALNACT2 (IntAct/BioGRID) [PMID 28514442, 33961781]; CUL3 (BioGRID) [PMID 25011449]; DCAF13 (BioGRID) [PMID 29499938]; DCPS (BioGRID) [PMID 29478914]; DDRGK1 (BioGRID) [PMID 32807901]; DGCR2 (BioGRID) [PMID 33961781]; DNAJB6 (BioGRID) [PMID 33957083]; DNAJC9 (BioGRID) [PMID 33957083]; ECT2 (BioGRID) [PMID 31586073]; EGFR (BioGRID) [PMID 24797263, 28065597]; EIF3K (BioGRID) [PMID 26344197]; ESR1 (IntAct/BioGRID) [PMID 31527615]; ESR2 (BioGRID) [PMID 29509190].
UTP15 interacts with EXOSC2 (BioGRID) [PMID 33961781]; EXOSC5 (BioGRID) [PMID 33961781]; FBL (IntAct/BioGRID) [PMID 26186194, 26344197, 28514442, 33961781]; FHIP1B (IntAct) [PMID 34882091]; FTL (BioGRID) [PMID 33961781]; GRSF1 (BioGRID) [PMID 29395067, 32877691]; H4C1 (IntAct/BioGRID) [PMID 30021884]; H4C11 (IntAct/BioGRID) [PMID 30021884]; H4C12 (IntAct/BioGRID) [PMID 30021884]; H4C13 (IntAct/BioGRID) [PMID 30021884]; H4C14 (IntAct/BioGRID) [PMID 30021884]; H4C15 (IntAct/BioGRID) [PMID 30021884]; H4C16 (IntAct/BioGRID) [PMID 30021884]; H4C2 (IntAct/BioGRID) [PMID 30021884]; H4C3 (IntAct/BioGRID) [PMID 30021884]; H4C4 (IntAct/BioGRID) [PMID 30021884]; H4C5 (IntAct/BioGRID) [PMID 30021884]; H4C6 (IntAct/BioGRID) [PMID 30021884]; H4C8 (IntAct/BioGRID) [PMID 30021884]; H4C9 (IntAct/BioGRID) [PMID 30021884]; HABP4 (BioGRID) [PMID 28695742]; HDAC6 (IntAct/BioGRID) [PMID 26496610]; HEATR1 (BioGRID) [PMID 26344197]; HNRNPCL2 (BioGRID) [PMID 33961781]; HSPA8 (BioGRID) [PMID 32687490].
UTP15 interacts with IFI16 (BioGRID) [PMID 25693804]; JUN (IntAct) [PMID 25609649]; KCNE3 (BioGRID) [PMID 33961781]; KIF14 (BioGRID) [PMID 31586073]; KIF23 (BioGRID) [PMID 31586073]; KLHL20 (BioGRID) [PMID 33961781]; KLHL34 (BioGRID) [PMID 33961781]; KRR1 (BioGRID) [PMID 26344197]; L1TD1 (IntAct) [PMID 25702638]; LAMP3 (IntAct/BioGRID) [PMID 28514442]; MNDA (IntAct/BioGRID) [PMID 25665578]; MPHOSPH10 (BioGRID) [PMID 26344197]; MPHOSPH6 (BioGRID) [PMID 33961781]; MYC (IntAct/BioGRID) [PMID 17353931, 29467282, 36424410]; NFKBIL1 (BioGRID) [PMID 33961781]; NLGN3 (IntAct/BioGRID) [PMID 28514442, 33961781]; NOL11 (BioGRID) [PMID 26344197, 35271311]; NOL7 (IntAct/BioGRID) [PMID 28514442, 33961781]; NOP2 (BioGRID) [PMID 33961781]; NOP58 (BioGRID) [PMID 26344197]; NPM1 (BioGRID) [PMID 26344197, 33961781]; NR2C2 (BioGRID) [PMID 30463901]; NUPR1 (BioGRID) [PMID 32780723]; PARP2 (IntAct) [PMID 21812934]; PGK2 (BioGRID) [PMID 33961781].
UTP15 interacts with PIPSL (BioGRID) [PMID 33961781]; PLEKHA4 (BioGRID) [PMID 31091453]; PRC1 (BioGRID) [PMID 31586073]; PRKN (BioGRID) [PMID 35509820]; RARA (BioGRID) [PMID 26344197, 33961781]; RBM19 (BioGRID) [PMID 26344197]; RBM4 (IntAct/BioGRID) [PMID 28514442, 33961781]; RBM4B (BioGRID) [PMID 33961781]; RNF2 (BioGRID) [PMID 24457600]; RPS8 (BioGRID) [PMID 22939629]; RRP1B (IntAct) [PMID 20926688]; RRP9 (BioGRID) [PMID 33961781]; RTN1 (BioGRID) [PMID 33961781]; SERBP1 (BioGRID) [PMID 28695742]; SIRT7 (BioGRID) [PMID 22586326]; SKAP1 (BioGRID) [PMID 26186194]; SMURF1 (BioGRID) [PMID 34662580]; SNIP1 (BioGRID) [PMID 30404004]; SORT1 (IntAct/BioGRID) [PMID 26496610]; SOX2 (BioGRID) [PMID 34732716]; SRP9 (BioGRID) [PMID 35271311]; STAU1 (BioGRID) [PMID 29395067, 30948266]; SUZ12 (BioGRID) [PMID 24457600]; TBC1D15 (IntAct/BioGRID) [PMID 28514442, 33961781]; TBL3 (BioGRID) [PMID 26344197].
UTP15 interacts with TECTB (BioGRID) [PMID 33961781]; TNFRSF1A (IntAct/BioGRID) [PMID 28514442, 33961781]; TPT1 (BioGRID) [PMID 28846114]; TRIM28 (BioGRID) [PMID 29955894]; TRIM67 (BioGRID) [PMID 36215168]; UBR5 (BioGRID) [PMID 22939629]; UTP4 (IntAct/BioGRID) [PMID 22916032, 22939629, 24219289, 28514442, 33961781, 34079125]; WDR36 (BioGRID) [PMID 26344197]; WDR43 (IntAct/BioGRID) [PMID 24219289, 33961781]; WDR75 (BioGRID) [PMID 35271311]; XPO1 (BioGRID) [PMID 26673895]; XRN2 (BioGRID) [PMID 29395067]; ZBTB2 (BioGRID) [PMID 33301849]; ZNF324B (IntAct/BioGRID) [PMID 28514442, 33961781].
UTP15 is in a complex with HEATR1 (IntAct) [PMID 14681455, 22916032, 34516797, 35441050]; NOL11 (IntAct) [PMID 14681455, 22916032, 34516797, 35441050]; UTP4 (IntAct) [PMID 14681455, 22916032, 34516797, 35441050]; WDR43 (IntAct) [PMID 14681455, 22916032, 34516797, 35441050]; WDR75 (IntAct) [PMID 14681455, 22916032, 34516797, 35441050].